microRNA set: GO0050839 cell adhesion molecule binding
Species: Mus musculus
Database: miEAA, miRWalk GO mature

microRNAs (23):
mmu-let-7b-5p, mmu-miR-124-3p, mmu-miR-136-5p, mmu-miR-149-5p, mmu-miR-155-5p, mmu-miR-15a-5p, mmu-miR-16-5p, mmu-miR-17-5p, mmu-miR-181a-5p, mmu-miR-190a-5p, mmu-miR-223-3p, mmu-miR-24-3p, mmu-miR-26a-5p, mmu-miR-301b-3p, mmu-miR-30e-5p, mmu-miR-324-3p, mmu-miR-340-5p, mmu-miR-34b-5p, mmu-miR-362-5p, mmu-miR-541-5p, mmu-miR-758-3p, mmu-miR-7b-5p, mmu-miR-9-5p
